sulfite oxidase activity
Sus scrofa, Gene Ontology annotations

Catalysis of the reaction: H2O + O2 + sulfite = H2O2 + H+ + sulfate.

Identifier: GO:0008482
Synonyms: sulphite oxidase activity
Parent terms: is a oxidoreductase activity, acting on a sulfur group of donors, oxygen as acceptor
Aspect: molecular function
Evidence codes: IBA biological aspect of ancestor; IEA electronic annotation

Genes annotated directly (1):
- SUOX (sulfite oxidase): enables, IEA; IBA
